Compound: Anandamide
Species: Homo sapiens
Database: DSigDB
Evidence: PubChem bioassay activity

Targets (2):
- ALDH1A1 (aldehyde dehydrogenase 1 family member A1): Potency 10.0 uM
- VDR (vitamin D receptor): Potency 70.7946 uM
